Organism: Homo sapiens
Source: Harmonizome dataset CCLE Cell Line Gene CNV Profiles
Set type: cell line
Association: gene-cell line associations by copy number variation of gene across cell lines
Measurement: copy number variation by microarray

High copy number (761):
ANAPC1, FBLN7, TMEM87B, MERTK, RGPD8, ZC3H6, ZC3H8, NCK2, ST6GAL2, UXS1, ECRG4, RGPD3, SULT1C3, LOC285000, ZNF182, PTCHD1-AS, HEXB, ACOXL, LINC01114, POU3F3, MRPS9, LINC01102, LOC100287010, SLC5A7, BCL2L11,
SULT1C5P, SULT1C2, SULT1C4, MIR4267, DPP10-AS1, LIMS1, SEPTIN10, SOWAHC, TSLIG2, ANKRD36, IL37, IL36G, IL36A, IL1A, IL36B, IL1B, IL38, IL36RN, POLR1B, CHCHD5, TTL, SLC20A1, FLJ42351, PLGLA, NMS,
CREG2, CHST10, RFX8, LONRF2, ZNF630, CNOT11, SNORD89, MIR5696, RNF149, LYPD1, PANTR1, EN1, MARCO, INSIG2, PDCL3, RPS4Y2, TTTY10, EIF1AY, GCC2, RBMY2EP, GPR45, TGFBRAP1, TTTY13, MIR663B, TMEM185B,
ANKRD30BL, LINC01101, TFCP2L1, EPB41L5, INHBB, RALB, PTPN4, RNU4ATAC, TMEM177, CFAP221, CLASP1, GLI2, COA5, UNC50, CNGA3, MGAT4A, INPP4A, MTLN, LOC100507334, MALL, NPHP1, LOC100499194, LINC01191, MIR4782, ACTR3,
SLC35F5, RBMY2FP, TTTY5, KDM5D, SNRNP27, NFU1, LOC100133920, SNORA36C, GFPT1, TXLNGY, BCORP1, TTTY14, ACTR1B, ZAP70, C2orf92, TGFA, CD207, ANKRD53, TEX261, OR7E91P, VAX2, MXD1, ASPRV1, CLEC4F, FIGLA,
ATP6V1B1, CCDC93, DDX18, FHL2, EDAR, RANBP2, CCDC138, MIR4265, MIR4266, SH3RF3-AS1, LOC100132831, CKAP2L, AFF3, STEAP3, C1QL2, DBI, C2orf76, TMEM37, TXNDC9, C2orf15, MITD1, MRPL30, LIPT1, TSGA10, IL33R,
IL1R2, IL1R1, IL36R, MIR128-1, LOC100507600, MCM6, LCT, UBXN4, SCTR, TMEM182, SLC67A2, SLC9A2, TMEM127, CIAO1, VWA3B, TSN, NIFK, NIFK-AS1, CRACDL, MIR4772, IL18R1, IL18RAP, SLC9A4, AAK1, ANTXR1,
MIR3126, GMCL1, COX5B, SNRNP200, SNRPG, PCYOX1, TIMCC, TIA1, ADD2, SH3RF3, ITPRIPL1, CYP26B1, NCAPH, DDX3X, USP9X, PSD4, RPL31, MAP4K4, PAX8-AS1, EIF5B, REV1, TMEM131, LYG1, LYG2, ANXA4,
DARS1, CXCR4, USP9Y, RABL2A, DDX3Y, IL1RN, PCBP1-AS1, PCBP1, MIR3127, CNNM4, ANKRD39, ANKRD23, CNNM3, SEMA4C, GYG2P1, C2orf42, TBC1D8, LMAN2L, FER1L5, NEURL3, KANSL3, ARID5A, FOXD4L1, KRABD4, ZNF638,
DYSF, UTY, UBQLN2, LINC01816, ZNF829, NPAS2, TTTY15, DIPK2B, NLGN4Y, NLGN4Y-AS1, TMSB4Y, FAM178B, RBMY3AP, PAIP2B, MPHOSPH10, ZNF260, LOC728752, ZNF566, ZFP82, LOC644189, ZNG1B, FFAR3, ZNF567, ZNF382, ZNF461,
ZNF529, MED14, MPC1L, CXorf38, ATP6AP2, BCOR, PRKY, PAX8, NPHS1, NFKBID, KIRREL2, APLP1, HCST, TYROBP, SYNE4, SDHAF1, ALKBH6, CLIP3, LRFN3, BCYRN1, LRPPRC, LINC01121, MIR548AD, LSM14A, ZNF345,
ZNF790-AS1, ZNF790, NCKAP5, PREPL, PPM1B, SLC3A1, SIX3, SIX2, LOC728819, ABCG5, DYNC2LI1, PLEKHH2, AMELY, FAAP24, ZNF420, ZNF568, UQCRBP1, KCTD15, CEBPA-DT, FXYD3, HPN, ZNF792, GRAMD1A, FXYD1, LGI4,
FXYD7, SCN1B, CEBPG, ZNF302, HPN-AS1, PEPD, FXYD5, SCGB1B2P, WTIP, TTTY20, SRBD1, MAP3K19, RAB3GAP1, TTTY16, R3HDM1, RASGRP4, TSLIG3C, TTTY12, TTTY11, RBMY1A3P, TTTY18, TTTY19, UBA2, PSENEN, IGFLR1,
U2AF1L4, PRODH2, ARHGAP33, PROSER3, LIN37, HSPB6, CHST7, ZNF81, ZNF383, ZNF585B, ZNF585A, FAAH2, ZNF146, ZNF565, COX7A1, CAPNS1, TBCB, THAP8, POLR2I, FAHD2B, LOC388942, LOC284412, LINC02898, MIR4435-2HG, ZNF850,
LGALS4, LGALS7B, CAPN12, LGALS7, KCNG3, ABCG8, CHST8, ACMSD, CCNT2-AS1, CCNT2, CEP89, FAM187B, USF2, HAMP, GPATCH1, RHPN2, ZRANB3, TBL1Y, PDCD2L, SLC7A10, CEBPA, GARRE1, GPI, LRP3, MIR5196,
CD22, FFAR1, MAG, SCGB2B2, SCGB2B3P, LOC100134317, ZNF573, POLA1, ARX, SPRED3, GGN, PSMD8, MAP4K1, EIF3K, RYR1, KMT2B, HAUS5, RBM42, SBSN, FFAR2, TMEM147, GAPDHS, LOC100506469, DMKN, KRTDAP,
ETV2, COX6B1, ZBTB32, UPK1A-AS1, UPK1A, SLC9A7, UXT-AS1, UXT, CXXC1P1, ZNF674-AS1, RGN, RP2, LINC01545, FAM133A, NAP1L3, WDR36, CAMKMT, RINL, HNRNPL, ECH1, ACTN4, LINC00665, PKDCC, LSR, WDR88,
LINC00904, ZNF599, ZNF181, ZNF30, LOC400685, NAGK, ZFP14, LGALS13, SELENOV, EID2, LOC100129935, EID2B, DLL3, TIMM50, SUPT5H, FBL, SYAP1, LEUTX, DYRK1B, ZNF571, RPS16, PLEKHG2, ZFP30, ZNF781, ZNF607,
LOC100631378, SIPA1L3, PPP1R14A, SPINT2, DPF1, LOC644554, WDR87, C19orf33, YIF1B, CATSPERG, KCNK6, PCDH11Y, PSMC4, ZNF546, ZNF780A, ZNF780B, LOC100128682, ZNF507, LOC400684, ATP4A, ELK1, ZNF674, CFP, ZNF41, TIMP1,
MIR4769, JADE3, ARAF, SNORA11C, CDK16, INE1, USP11, UBA1, ZNF157, NDUFB11, RBM10, WDR62, TSPYL2, GPR173, KDM5C, ZNF875, MTA3, HAAO, OXER1, PDCD5, RGS9BP, ANKRD27, NUDT19, TDRD12, SLC7A9,
GNAQ, SIRT2, KDM6A, TGIF2LY, EXOC6B, LGALS17A, CLC, LGALS14, LGALS16, ZNF793, ZNF570, ZNF571-AS1, ZNF540, EML4, CNTNAP5, COX7A2L, MIR3679, SYN1, RIBC1, HSD17B10, SMC1A, IQSEC2, ZNF569, ZNF527, CCER2,
NFKBIB, SPIN2A, SPIN2B, FBXO17, MRPS12, SARS2, FBXO27, ACP7, DPY19L3, MIR221, MIR222, TMEM163, ZFP36, MIR4530, PAF1, MED29, SAMD4B, NPY, SPIN3, OSBPL3, GSDME, SYCN, PAK4, IFNL3, NCCRP1,
IFNL2, PALS2, NUP42, FCGBP, FAM221A, CLK2P1, CCDC126, RPS2P32, TRA2A, MALSU1, GPNMB, IGF2BP3, GMFG, LRFN1, CYCS, NPVF, SRY, XGY2, SPMIP4, ZFY, RPS4Y1, LINC00278, LOC100506178, IL6, TOMM7,
SNORD93, IFNL1, MIRLET7F2, MIR98, HYCC1, LINC00662, SP4, RPL23P8, SP8, ABCB5, TMEM196, CDCA7L, LAP3, IRAK2, ZNF536, SPACA5, SPACA5B, DNAAF6, NUP62CL, MACC1-AS1, MACC1, KLHL7, RAPGEF5, POLR1F, MIR3146,
KLHL7-DT, ITGB8, HUWE1, DNAH11, NBDY, STK31, GPR39, LINC01126, ZFP36L2, CBLL2, GALNTL6, YY2, PHEX-AS1, LINC03103, FAM120C, DUSP6, STEAP1B, PHEX, CNKSR2, NUDT11, MAGED1, PLP2, PRAF2, GPKOW, WDR45,
CCDC120, TFE3, GRIPAP1, KCND1, PRICKLE3, SLC38A5, FTSJ1, OTUD5, SYP, PORCN, THADA, KLHL34, SMPX, MBTPS2, CCNE1, XAGE5, NUDT10, BMP15, GSPT2, GAGE2C, GAGE2B, GAGE2A, GAGE2E, PCSK1N, GAGE7,
GAGE13, PPP1R3F, GAGE5, DGKK, ERAS, PIM2, SLC35A2, GAGE8, FOXP3, GAGE2D, TIMM17B, GAGE12J, MAGIX, GAGE12I, GAGE12F, GAGE4, PAGE1, PQBP1, EBP, GAGE6, GAGE12B, GAGE12C, WDR13, GAGE1, GAGE12D,
GAGE12E, RBM3, GAGE12H, GAGE12G, TBC1D25, GLOD5, SUV39H1, WAS, URI1, OGT, INGX, TSPY2, NLGN3, CXorf65, MED12, SNX12, IL2RG, FOXO4, SMS, SPANXN5, HDAC6, AKAP4, SSX5, CCNB3, GATA1,
CCDC22, PHF8, WNK3, GJB1, NONO, ITGB1BP2, ZMYM3, TAF1, RRAGB, TSHZ3, XAGE3, CACNA1F, PAGE4, SHROOM4, ITIH6, VCF2, MTRNR2L10, PAGE5, USP51, FOXR2, PAGE3, MIR532, MIR501, MIR660, MIR502,
MIR500B, MIR362, MIR188, MIR500A, USP27X, USP27X-DT, UQCRFS1, RGPD4-DT, MAGEH1, MIR4536-1, SSX3, SSX1, TSR2, FGD1, MAGED2, SNORA11, PAGE2B, KLF8, SSX7, SSX8P, CLCN5, C19orf12, GNL3L, TRO, PFKFB1,
ALAS2, POP4, LOC100505835, LINC00906, PLEKHF1, APEX2, PAGE2, KL, RNU6-76P, STARD13-AS, VSTM2B

Low copy number (253):
F9, CSTF2T, MAGEB2, MAGEB1, MAGEB4, MAGEB3, MAGEB10, DCAF8L1, LOC100506023, NR0B1, AKR1C3, TRPC4, OR4N2, TDRD5, DCAF8L2, PRKCE, TRAF3, ATRNL1, WASHC2A, SNORD61, MIR934, CD40LG, ARHGEF6, HTATSF1, BRS3,
FHL1, ADGRG4, MAP7D3, MYLK4, DNER, SOAT1, ZDHHC9, SMIM10L2A, ZNF449, INTS6L, GPR101, RBMX, LINC00892, MMGT1, SLC9A6, TBC1D5, ABI2, CCT4, FAM161A, UTP14A, RAB33A, SASH3, XPNPEP2, ETDB, SRD5A1P1,
ZIC3, FGF13, MIR5192, CT45A6, PIK3CA, BMP10, GKN2, TMEM17, CFAP36, SNORA70B, AHSA2P, SLC25A14, RBMX2, GPR119, BCORL1, ENOX2, AIFM1, APLN, ZNF280C, OR13H1, SMIM10L2B, CT55, ZNF75D, MIR504, FGF13-AS1,
B3GNT2, RAB1A, SLC1A4, VGLL1, SAGE1, LGALSL, MIR4434, LOC339807, MIR3682, PPP4R3B, XPO1, MIR216B, MIR217, MIR216A, ARHGAP36, SMARCA1, MIR20B, IGSF1, MIR92A2, MIR363, MIR19B2, MIR18B, MIR106A, CCDC160, PHF6,
MIR450B, MIR503, MIR503HG, MIR424, MIR542, MIR450A2, MIR450A1, PLAC1, LINC00629, RTL8A, RTL8C, SMIM10, RTL8B, FBXO48, DEMA1, LOC339803, SANBR, PEX13, LOC400958, CEP68, LOC644838, ETAA1, C1D, MEIS1-AS3, SERTAD2,
OTX1, LOC100132215, PRR32, PNPT1, GPR75, FCGR3A, PRORSD1P, MDH1, PELI1, HPRT1, ELF4, RAP2C, STK26, MOSPD1, PABIR3, PABIR2, PLEK, PAPOLG, REL-DT, REL, PUS10, APLF, SH2D1A, THOC2, PNO1,
CNRIP1, MIR4778, AFTPH, DBIL5P2, ACTR2, DCAF12L1, RPL23AP32, UGP2, HSPA7, FCGR2C, RPS27A, ERLEC1, GKN1, ASB3, CLHC1, CCDC88A, USP34, EFEMP1, CT47A5, CT47A11, CT47A12, CT47A10, CT47A6, CT47A1, GLUD2,
CT47A8, CT47A9, CT47A2, CUL4B, CT47B1, CT47A3, CT47A4, CT47A7, MBNL3, BCL11A, MIR4432, DNAAF10, PPP3R1, CDR1, LINC00632, SOX3, FCGR3B, MTIF2, CHAC2, ARHGAP25, GPR75-ASB3, COMMD1, EHBP1, SPANXA2-OT1, MCTS1,
C1GALT1C1, PSME4, GPC3, BCAS1, MEIS1, LSAMP, FCGR2B, VPS54, LINC00309, FRMD7, XIAP, CT45A5, FANCL, LOC100129520, DCAF12L2, ACTRT1, LHCGR, STON1, FOXN2, MIR320D2, CXorf66, MIR505, PPP1R21, CCDC85A, RTN4,
FIRRE, VRK2, PROKR1, TMEM247, CALM2, CRIPT, ATP6V1E2, LINC01118, RHOQ, PIGF, MCFD2, NPAS3, STPG4, LINC01119, MSH6, FBXO11, MCF2, SPRED2, TUSC7, WDPCP, SOCS5, EPCAM, MIR559, LINC01122, CLDN14,
KCNK12, SPTBN1, ATP11C

Gene set: EW8
cell line derived from bone (Cancer Cell Line Encyclopedia)
